hsa-miR-4640-3p
Homo sapiens, Harmonizome dataset TargetScan Predicted Conserved microRNA Targets

Link: http://www.targetscan.org/cgi-bin/targetscan/vert_70/targetscan.cgi?mirg=hsa-miR-4640-3p
Set type: microRNA
Association: target gene-microRNA associations predicted using conserved miRNA seed sequences
Measurement: association by computational motif search

Genes (51):
PDCD4, MGAT4A, LRRIQ1, FOXO4, MBD6, SRCAP, PPP2R2A, ZMYM3, DCC, PHC2, ZBTB7B, HNRNPU, STC1, EGR3, ADCY2, ANK3, VPS37C, MITF, USP2, TMEM240, SGIP1, UBN2, SOX4, GABARAP, ATP2B2,
SMC1A, CADM4, MNT, PHF21A, ARHGAP36, C19orf81, GRIK5, FBRS, TBC1D10B, PCYT1B, HYCC2, CDX2, COL1A1, MED13, DNAJC16, MAP2K7, MYRF, KDM6B, CELF3, EIF4B, KMT2D, NPTX1, FZD4, CHTF8, MAF,
N4BP3
